# resistance to chemicals: decreased (bisphenol A)

Organism: Saccharomyces cerevisiae S288C
Source: Saccharomyces Genome Database phenotype annotations

Genes whose perturbation gives this phenotype (108):
- OAF3 (Oaf3p): null, homozygous diploid, systematic mutation set, decreased resistance to a sublethal concentrations of BPA, based on a primary HTP screen, followed b PMID:41764788
- SDS24 (Sds24p): null, homozygous diploid, systematic mutation set, decreased resistance to a sublethal concentrations of BPA, based on a primary HTP screen, followed b PMID:41764788
- ADD66 (Add66p): null, homozygous diploid, systematic mutation set, decreased resistance to a sublethal concentrations of BPA, based on a primary HTP screen, followed b PMID:41764788
- ARP1 (actin-related protein 1): null, homozygous diploid, systematic mutation set, decreased resistance to a sublethal concentrations of BPA, based on a primary HTP screen, followed b PMID:41764788
- REI1 (Rei1p): null, homozygous diploid, systematic mutation set, decreased resistance to a sublethal concentrations of BPA, based on a primary HTP screen, followed b PMID:41764788
- ARG81 (Arg81p): null, homozygous diploid, systematic mutation set, decreased resistance to a sublethal concentrations of BPA, based on a primary HTP screen, followed b PMID:41764788
- YCL002C (uncharacterized protein): null, homozygous diploid, systematic mutation set, decreased resistance to a sublethal concentrations of BPA, based on a primary HTP screen, followed b PMID:41764788
- VPS61 (Dubious open reading frame; unlikely to encode a functional protein, based on available experimental and comparative sequence data; not conserved in closely related Saccharomyces species; 4% of ORF overlaps the verified gene RGP1; deletion causes a vacuolar protein sorting defect): null, homozygous diploid, systematic mutation set, decreased resistance to a sublethal concentrations of BPA, based on a primary HTP screen, followed b PMID:41764788
- RPL20A (60S ribosomal protein eL20 RPL20A): null, homozygous diploid, systematic mutation set, decreased resistance to a sublethal concentrations of BPA, based on a primary HTP screen, followed b PMID:41764788
- CHM7 (phosphatidic acid-binding protein CHM7): null, homozygous diploid, systematic mutation set, decreased resistance to a sublethal concentrations of BPA, based on a primary HTP screen, followed b PMID:41764788
- POL32 (DNA polymerase delta subunit POL32): null, homozygous diploid, systematic mutation set, decreased resistance to a sublethal concentrations of BPA, based on a primary HTP screen, followed b PMID:41764788
- RPS1B (40S ribosomal protein eS1 RPS1B): null, homozygous diploid, systematic mutation set, decreased resistance to a sublethal concentrations of BPA, based on a primary HTP screen, followed b PMID:41764788
- ALG6 (dolichyl-P-Glc:Man(9)GlcNAc(2)-PP-dolichol alpha-1,3-glucosyltransferase): null, homozygous diploid, systematic mutation set, decreased resistance to a sublethal concentrations of BPA, based on a primary HTP screen, followed b PMID:41764788
- ATP10 (Atp10p): null, homozygous diploid, systematic mutation set, decreased resistance to a sublethal concentrations of BPA, based on a primary HTP screen, followed b PMID:41764788
- SND2 (Snd2p): null, homozygous diploid, systematic mutation set, decreased resistance to a sublethal concentrations of BPA, based on a primary HTP screen, followed b PMID:41764788
- APM1 (Apm1p): null, homozygous diploid, systematic mutation set, decreased resistance to a sublethal concentrations of BPA, based on a primary HTP screen, followed b PMID:41764788
- SPO77 (Spo77p): null, homozygous diploid, systematic mutation set, decreased resistance to a sublethal concentrations of BPA, based on a primary HTP screen, followed b PMID:41764788
- MFT1 (Mft1p): null, homozygous diploid, systematic mutation set, decreased resistance to a sublethal concentrations of BPA, based on a primary HTP screen, followed b PMID:41764788
- KES1 (oxysterol-binding protein KES1): null, homozygous diploid, systematic mutation set, decreased resistance to a sublethal concentrations of BPA, based on a primary HTP screen, followed b PMID:41764788
- ROX3 (Rox3p): null, homozygous diploid, systematic mutation set, decreased resistance to a sublethal concentrations of BPA, based on a primary HTP screen, followed b PMID:41764788
- RED1 (Red1p): null, homozygous diploid, systematic mutation set, decreased resistance to a sublethal concentrations of BPA, based on a primary HTP screen, followed b PMID:41764788
- UTR2 (chitin transglycosylase UTR2): null, homozygous diploid, systematic mutation set, decreased resistance to a sublethal concentrations of BPA, based on a primary HTP screen, followed b PMID:41764788
- CSF1 (Csf1p): null, homozygous diploid, systematic mutation set, decreased resistance to a sublethal concentrations of BPA, based on a primary HTP screen, followed b PMID:41764788
- VMA8 (H(+)-transporting V1 sector ATPase subunit D): null, homozygous diploid, systematic mutation set, decreased resistance to a sublethal concentrations of BPA, based on a primary HTP screen, followed b PMID:41764788
- SEY1 (dynamin-like GTPase SEY1): null, homozygous diploid, systematic mutation set, decreased resistance to a sublethal concentrations of BPA, based on a primary HTP screen, followed b PMID:41764788
- YNK1 (nucleoside diphosphate kinase): null, homozygous diploid, systematic mutation set, decreased resistance to a sublethal concentrations of BPA, based on a primary HTP screen, followed b PMID:41764788
- REG1 (protein phosphatase regulator REG1): null, homozygous diploid, systematic mutation set, decreased resistance to a sublethal concentrations of BPA, based on a primary HTP screen, followed b PMID:41764788
- PHO85 (cyclin-dependent serine/threonine-protein kinase PHO85): null, homozygous diploid, systematic mutation set, decreased resistance to a sublethal concentrations of BPA, based on a primary HTP screen, followed b PMID:41764788
- SWD3 (Swd3p): null, homozygous diploid, systematic mutation set, decreased resistance to a sublethal concentrations of BPA, based on a primary HTP screen, followed b PMID:41764788
- PDR5 (ATP-binding cassette multidrug transporter PDR5): null, classical genetics, 90% growth inhibition in the null mutant at 300 mg/ml compared to 30% in wt cells; at 150 mg/ml BPA  PMID:39858881
- TIR3 (Tir3p): null, homozygous diploid, systematic mutation set, decreased resistance to a sublethal concentrations of BPA, based on a primary HTP screen, followed b PMID:41764788
- CTK1 (cyclin-dependent serine/threonine protein kinase CTK1): null, homozygous diploid, systematic mutation set, decreased resistance to a sublethal concentrations of BPA, based on a primary HTP screen, followed b PMID:41764788
- PMT2 (dolichyl-phosphate-mannose-protein mannosyltransferase PMT2): null, homozygous diploid, systematic mutation set, decreased resistance to a sublethal concentrations of BPA, based on a primary HTP screen, followed b PMID:41764788
- HFI1 (Hfi1p): null, homozygous diploid, systematic mutation set, decreased resistance to a sublethal concentrations of BPA, based on a primary HTP screen, followed b PMID:41764788
- SKY1 (serine/threonine protein kinase SKY1): null, homozygous diploid, systematic mutation set, decreased resistance to a sublethal concentrations of BPA, based on a primary HTP screen, followed b PMID:41764788
- SPT3 (transcriptional regulator SPT3): null, homozygous diploid, systematic mutation set, decreased resistance to a sublethal concentrations of BPA, based on a primary HTP screen, followed b PMID:41764788
- BRP1 (Brp1p): null, homozygous diploid, systematic mutation set, decreased resistance to a sublethal concentrations of BPA, based on a primary HTP screen, followed b PMID:41764788
- VMA3 (H(+)-transporting V0 sector ATPase subunit c): null, homozygous diploid, systematic mutation set, decreased resistance to a sublethal concentrations of BPA, based on a primary HTP screen, followed b PMID:41764788
- YML096W (putative asparagine synthase): null, homozygous diploid, systematic mutation set, decreased resistance to a sublethal concentrations of BPA, based on a primary HTP screen, followed b PMID:41764788
- RPL14A (60S ribosomal protein eL14 RPL14A): null, homozygous diploid, systematic mutation set, decreased resistance to a sublethal concentrations of BPA, based on a primary HTP screen, followed b PMID:41764788
- DFG10 (putative polyprenol reductase): null, homozygous diploid, systematic mutation set, decreased resistance to a sublethal concentrations of BPA, based on a primary HTP screen, followed b PMID:41764788
- YJL135W: null, homozygous diploid, systematic mutation set, decreased resistance to a sublethal concentrations of BPA, based on a primary HTP screen, followed b PMID:41764788
- MRS2 (Mrs2p): null, homozygous diploid, systematic mutation set, decreased resistance to a sublethal concentrations of BPA, based on a primary HTP screen, followed b PMID:41764788
- NGG1 (histone acetyltransferase NGG1): null, homozygous diploid, systematic mutation set, decreased resistance to a sublethal concentrations of BPA, based on a primary HTP screen, followed b PMID:41764788
- CTA1 (catalase A): null, homozygous diploid, systematic mutation set, decreased resistance to a sublethal concentrations of BPA, based on a primary HTP screen, followed b PMID:41764788
- PAU23 (seripauperin PAU23): null, homozygous diploid, systematic mutation set, decreased resistance to a sublethal concentrations of BPA, based on a primary HTP screen, followed b PMID:41764788
- YPR039W: null, homozygous diploid, systematic mutation set, decreased resistance to a sublethal concentrations of BPA, based on a primary HTP screen, followed b PMID:41764788
- ISW1 (chromatin-remodeling ATPase ISW1): null, homozygous diploid, systematic mutation set, decreased resistance to a sublethal concentrations of BPA, based on a primary HTP screen, followed b PMID:41764788
- ZUO1 (zuotin): null, homozygous diploid, systematic mutation set, decreased resistance to a sublethal concentrations of BPA, based on a primary HTP screen, followed b PMID:41764788
- PRK1 (serine/threonine protein kinase PRK1): null, homozygous diploid, systematic mutation set, decreased resistance to a sublethal concentrations of BPA, based on a primary HTP screen, followed b PMID:41764788
- TPO2 (spermine transporter): null, homozygous diploid, systematic mutation set, decreased resistance to a sublethal concentrations of BPA, based on a primary HTP screen, followed b PMID:41764788
- STP22 (ubiquitin-binding ESCRT-I subunit protein STP22): null, homozygous diploid, systematic mutation set, decreased resistance to a sublethal concentrations of BPA, based on a primary HTP screen, followed b PMID:41764788
- YGR111W (uncharacterized protein): null, homozygous diploid, systematic mutation set, decreased resistance to a sublethal concentrations of BPA, based on a primary HTP screen, followed b PMID:41764788
- PUS7 (pseudouridine synthase PUS7): null, homozygous diploid, systematic mutation set, decreased resistance to a sublethal concentrations of BPA, based on a primary HTP screen, followed b PMID:41764788
- FHN1 (Fhn1p): null, homozygous diploid, systematic mutation set, decreased resistance to a sublethal concentrations of BPA, based on a primary HTP screen, followed b PMID:41764788
- ANP1 (Anp1p): null, homozygous diploid, systematic mutation set, decreased resistance to a sublethal concentrations of BPA, based on a primary HTP screen, followed b PMID:41764788
- YOL118C (uncharacterized protein): null, homozygous diploid, systematic mutation set, decreased resistance to a sublethal concentrations of BPA, based on a primary HTP screen, followed b PMID:41764788
- AVT7 (Avt7p): null, homozygous diploid, systematic mutation set, decreased resistance to a sublethal concentrations of BPA, based on a primary HTP screen, followed b PMID:41764788
- SIC1 (cyclin-dependent protein serine/threonine kinase inhibiting protein SIC1): null, homozygous diploid, systematic mutation set, decreased resistance to a sublethal concentrations of BPA, based on a primary HTP screen, followed b PMID:41764788
- BLM10 (proteasome activator BLM10): null, homozygous diploid, systematic mutation set, decreased resistance to a sublethal concentrations of BPA, based on a primary HTP screen, followed b PMID:41764788
- ERG3 (C-5 sterol desaturase): null, homozygous diploid, systematic mutation set, decreased resistance to a sublethal concentrations of BPA, based on a primary HTP screen, followed b PMID:41764788
- YBP2 (Ybp2p): null, homozygous diploid, systematic mutation set, decreased resistance to a sublethal concentrations of BPA, based on a primary HTP screen, followed b PMID:41764788
- FMP46 (putative redox protein): null, homozygous diploid, systematic mutation set, decreased resistance to a sublethal concentrations of BPA, based on a primary HTP screen, followed b PMID:41764788
- YNL296W: null, homozygous diploid, systematic mutation set, decreased resistance to a sublethal concentrations of BPA, based on a primary HTP screen, followed b PMID:41764788
- MAK31 (Mak31p): null, homozygous diploid, systematic mutation set, decreased resistance to a sublethal concentrations of BPA, based on a primary HTP screen, followed b PMID:41764788
- YLR280C: null, homozygous diploid, systematic mutation set, decreased resistance to a sublethal concentrations of BPA, based on a primary HTP screen, followed b PMID:41764788
- PAM17 (Pam17p): null, homozygous diploid, systematic mutation set, decreased resistance to a sublethal concentrations of BPA, based on a primary HTP screen, followed b PMID:41764788
- VMA7 (H(+)-transporting V1 sector ATPase subunit F): null, homozygous diploid, systematic mutation set, decreased resistance to a sublethal concentrations of BPA, based on a primary HTP screen, followed b PMID:41764788
- PPR1 (Ppr1p): null, homozygous diploid, systematic mutation set, decreased resistance to a sublethal concentrations of BPA, based on a primary HTP screen, followed b PMID:41764788
- PCL6 (Pcl6p): null, homozygous diploid, systematic mutation set, decreased resistance to a sublethal concentrations of BPA, based on a primary HTP screen, followed b PMID:41764788
- ADP1 (putative ATP-dependent permease ADP1): null, homozygous diploid, systematic mutation set, decreased resistance to a sublethal concentrations of BPA, based on a primary HTP screen, followed b PMID:41764788
- DIC1 (Dic1p): null, homozygous diploid, systematic mutation set, decreased resistance to a sublethal concentrations of BPA, based on a primary HTP screen, followed b PMID:41764788
- CCW14 (Ccw14p): null, homozygous diploid, systematic mutation set, decreased resistance to a sublethal concentrations of BPA, based on a primary HTP screen, followed b PMID:41764788
- SYF2 (Syf2p): null, homozygous diploid, systematic mutation set, decreased resistance to a sublethal concentrations of BPA, based on a primary HTP screen, followed b PMID:41764788
- CWP1 (Cwp1p): null, homozygous diploid, systematic mutation set, decreased resistance to a sublethal concentrations of BPA, based on a primary HTP screen, followed b PMID:41764788
- ELO3 (fatty acid elongase ELO3): null, homozygous diploid, systematic mutation set, decreased resistance to a sublethal concentrations of BPA, based on a primary HTP screen, followed b PMID:41764788
- NUP100 (FG-nucleoporin NUP100): null, homozygous diploid, systematic mutation set, decreased resistance to a sublethal concentrations of BPA, based on a primary HTP screen, followed b PMID:41764788
- YEL028W (uncharacterized protein): null, homozygous diploid, systematic mutation set, decreased resistance to a sublethal concentrations of BPA, based on a primary HTP screen, followed b PMID:41764788
- RPL8A (60S ribosomal protein eL8 RPL8A): null, homozygous diploid, systematic mutation set, decreased resistance to a sublethal concentrations of BPA, based on a primary HTP screen, followed b PMID:41764788
- TRS65 (Trs65p): null, homozygous diploid, systematic mutation set, decreased resistance to a sublethal concentrations of BPA, based on a primary HTP screen, followed b PMID:41764788
- NAM7 (ATP-dependent RNA helicase NAM7): null, homozygous diploid, systematic mutation set, decreased resistance to a sublethal concentrations of BPA, based on a primary HTP screen, followed b PMID:41764788
- YOL050C: null, homozygous diploid, systematic mutation set, decreased resistance to a sublethal concentrations of BPA, based on a primary HTP screen, followed b PMID:41764788
- VMA4 (H(+)-transporting V1 sector ATPase subunit E): null, homozygous diploid, systematic mutation set, decreased resistance to a sublethal concentrations of BPA, based on a primary HTP screen, followed b PMID:41764788
- CMC1 (Cmc1p): null, homozygous diploid, systematic mutation set, decreased resistance to a sublethal concentrations of BPA, based on a primary HTP screen, followed b PMID:41764788
- MET22 (3'(2'),5'-bisphosphate nucleotidase): null, homozygous diploid, systematic mutation set, decreased resistance to a sublethal concentrations of BPA, based on a primary HTP screen, followed b PMID:41764788
- UBP1 (ubiquitin-specific protease UBP1): null, homozygous diploid, systematic mutation set, decreased resistance to a sublethal concentrations of BPA, based on a primary HTP screen, followed b PMID:41764788
- CAJ1 (Caj1p): null, homozygous diploid, systematic mutation set, decreased resistance to a sublethal concentrations of BPA, based on a primary HTP screen, followed b PMID:41764788
- EFT2 (elongation factor 2): null, homozygous diploid, systematic mutation set, decreased resistance to a sublethal concentrations of BPA, based on a primary HTP screen, followed b PMID:41764788
- SGF73 (deubiquitination module subunit SGF73): null, homozygous diploid, systematic mutation set, decreased resistance to a sublethal concentrations of BPA, based on a primary HTP screen, followed b PMID:41764788
- KAR9 (Kar9p): null, homozygous diploid, systematic mutation set, decreased resistance to a sublethal concentrations of BPA, based on a primary HTP screen, followed b PMID:41764788
- ERG2 (C-8 sterol isomerase ERG2): null, homozygous diploid, systematic mutation set, decreased resistance to a sublethal concentrations of BPA, based on a primary HTP screen, followed b PMID:41764788
- YFL051C (uncharacterized protein): null, homozygous diploid, systematic mutation set, decreased resistance to a sublethal concentrations of BPA, based on a primary HTP screen, followed b PMID:41764788
- BMT5 (25S rRNA (uracil2634-N3)-methyltransferase): null, homozygous diploid, systematic mutation set, decreased resistance to a sublethal concentrations of BPA, based on a primary HTP screen, followed b PMID:41764788
- GEP5 (Gep5p): null, homozygous diploid, systematic mutation set, decreased resistance to a sublethal concentrations of BPA, based on a primary HTP screen, followed b PMID:41764788
- TUS1 (Rho family guanine nucleotide exchange factor TUS1): null, homozygous diploid, systematic mutation set, decreased resistance to a sublethal concentrations of BPA, based on a primary HTP screen, followed b PMID:41764788
- VPS33 (tethering complex ATP-binding subunit VPS33): null, homozygous diploid, systematic mutation set, decreased resistance to a sublethal concentrations of BPA, based on a primary HTP screen, followed b PMID:41764788
- MSC7 (meiotic recombination directing protein): null, homozygous diploid, systematic mutation set, decreased resistance to a sublethal concentrations of BPA, based on a primary HTP screen, followed b PMID:41764788
- PIB1 (phosphatidylinositol-3-phosphate-binding ubiquitin-protein ligase): null, homozygous diploid, systematic mutation set, decreased resistance to a sublethal concentrations of BPA, based on a primary HTP screen, followed b PMID:41764788
- RPS25B (40S ribosomal protein eS25 RPS25B): null, homozygous diploid, systematic mutation set, decreased resistance to a sublethal concentrations of BPA, based on a primary HTP screen, followed b PMID:41764788
- BUR2 (Bur2p): null, homozygous diploid, systematic mutation set, decreased resistance to a sublethal concentrations of BPA, based on a primary HTP screen, followed b PMID:41764788
- BRE2 (Bre2p): null, homozygous diploid, systematic mutation set, decreased resistance to a sublethal concentrations of BPA, based on a primary HTP screen, followed b PMID:41764788
- OMS1 (putative RNA methyltransferase): null, homozygous diploid, systematic mutation set, decreased resistance to a sublethal concentrations of BPA, based on a primary HTP screen, followed b PMID:41764788
- ATG14 (Atg14p): null, homozygous diploid, systematic mutation set, decreased resistance to a sublethal concentrations of BPA, based on a primary HTP screen, followed b PMID:41764788
- CSR2 (Csr2p): null, homozygous diploid, systematic mutation set, decreased resistance to a sublethal concentrations of BPA, based on a primary HTP screen, followed b PMID:41764788
- EGD2 (Egd2p): null, homozygous diploid, systematic mutation set, decreased resistance to a sublethal concentrations of BPA, based on a primary HTP screen, followed b PMID:41764788
- YJL175W: null, homozygous diploid, systematic mutation set, decreased resistance to a sublethal concentrations of BPA, based on a primary HTP screen, followed b PMID:41764788
- YLR225C (uncharacterized protein): null, homozygous diploid, systematic mutation set, decreased resistance to a sublethal concentrations of BPA, based on a primary HTP screen, followed b PMID:41764788
- DGR2 (Dgr2p): null, homozygous diploid, systematic mutation set, decreased resistance to a sublethal concentrations of BPA, based on a primary HTP screen, followed b PMID:41764788

Parent terms: is a resistance to chemicals: decreased
